Disease: combined saposin deficiency
Species: Caenorhabditis elegans
Database: Alliance of Genome Resources disease annotations
Description: A sphingolipidosis characterized by absence of expression of both isoforms of PSAP (SAP1 and SAP2) resulting in hepatosplenomegaly and severe neurological disease that has material basis in homozygous or compound heterozygous mutation in PSAP on 10q22.1.
Identifier: DOID:0111330
Synonyms: COMBINED PSAP DEFICIENCY; combined SAP deficiency; encephalopathy due to prosaposin deficiency; prosaposin deficiency; PSAPD; SPHINGOLIPID ACTIVATOR PROTEIN 1 DEFICIENCY
Parent terms: is a metachromatic leukodystrophy
Evidence codes: IEA electronic annotation

Associated genes (2):
- spp-10 (Saposin B-type domain-containing protein): implicated via orthology, IEA based on PSAP (Hsa), Psap (Mmu), Sap-r (Dme)
- spp-8 (Saposin B-type domain-containing protein): implicated via orthology, IEA based on PSAP (Hsa), Psap (Mmu)
